# molecular adaptor activity

Organism: Homo sapiens
Source: Gene Ontology annotations
Aspect: molecular function
Further genes annotated only to more specific terms: 1102
Evidence codes: EXP inferred from experiment; IBA biological aspect of ancestor; IC inferred by curator; IDA direct assay; IEA electronic annotation; IGI genetic interaction; IMP mutant phenotype; IPI physical interaction; ISS sequence or structural similarity; NAS non-traceable author statement; TAS traceable author statement

The binding activity of a molecule that brings together two or more molecules through a selective, non-covalent, often stoichiometric interaction, permitting those molecules to function in a coordinated way.

Genes annotated directly (157):
- MTMR4: enables, IDA (has input CEP55; has input PLK1) PMID:25659891; IEA
- EIF4G1: enables, TAS (positively regulates translational initiation) PMID:25255371
- WWC3: enables, IDA PMID:24682284; IBA
- PCLAF: enables, EXP PMID:25762514; IDA PMID:25762514; IPI with PCNA PMID:25762514; IBA
- MAVS: enables, IDA (part of positive regulation of type I interferon production; has input TRAF3IP3) PMID:16858409
- NELFA: enables, IDA PMID:30135580; IPI with UniProtKB:I3LGP4, UniProtKB:I3LJR4, SUPT5H, UniProtKB:P60899 PMID:30135580; IBA
- LOX: enables, IPI with ChEBI:16336, ChEBI:18376, ChEBI:37397, ChEBI:28304 PMID:30082873
- TCAP: enables, EXP PMID:16713295
- UBE2Z: enables, EXP PMID:26555268
- PLCB3: enables, EXP PMID:23377541; IDA PMID:23377541
- LAMTOR1: contributes to, IDA PMID:22980980; IBA
- ARRB1: enables, IC (part of G protein-coupled receptor internalization; has input APLNR) PMID:12582207; IDA (has input APLNR) PMID:22810587; IDA PMID:37209686; IDA PMID:38175886; 1 more
- PRNP: enables, IDA PMID:30401430; IEA
- PKP2: enables, IMP PMID:18474624
- PML: enables, IDA PMID:20719947
- PSMG3: enables, IMP PMID:17189198; IMP PMID:30133132
- GRB14: enables, EXP PMID:14623073
- TAPBP: enables, IDA (directly positively regulates ATP binding) PMID:17947644; IDA (directly positively regulates ABC-type peptide antigen transporter activity) PMID:17947644; IDA PMID:17947644
- PSMG2: enables, IGI with PSMG1 PMID:17189198; IBA
- ACP3: enables, EXP PMID:19995078
- EIF3B: enables, TAS PMID:17322308
- USP18: enables, IDA (part of antiviral innate immune response; occurs in cytoplasm; has input STING1; has input USP20; directly positively regulates cysteine-type deubiquitinase activity) PMID:27801882
- TBC1D31: enables, IDA (has input PJA2; has input OFD1; has input PRKACA) PMID:33934390; IEA
- AKAP9: enables, IDA (occurs in heart; has input KCNQ1) PMID:11799244; IDA PMID:27666745; IEA; IBA
- PDE4DIP: enables, IDA PMID:27666745; IBA
- SARS1: enables, IDA (part of tRNA modification; has input METTL6) PMID:34268557
- HDAC4: enables, IDA (part of type I interferon-mediated signaling pathway; occurs in chromatin; has input STAT2; directly positively regulates DNA-binding transcription factor activity) PMID:31127039
- RICTOR: enables, IDA PMID:29567957
- EMILIN1: enables, IMP PMID:18463100
- IFI27: enables, IDA PMID:27194766; IBA
- ARRB2: enables, IDA (has input APLNR) PMID:22810587; IDA PMID:22810587; IDA (part of negative regulation of canonical NF-kappaB signal transduction; occurs in cytoplasm; has input USP20; has input TRAF6; directly positively regulates cysteine-type deubiquitinase activity) PMID:26839314; IDA (has input APLNR) PMID:35817871; 2 more
- GIGYF2 (GRB10 interacting GYF protein 2): enables, IDA (part of negative regulation of translational initiation; part of rescue of stalled cytosolic ribosome; has input EIF4E2; directly positively regulates RNA 7-methylguanosine cap binding) PMID:32726578; IDA (part of negative regulation of translational initiation; part of negative regulation of type I interferon-mediated signaling pathway; has input EIF4E2) PMID:35878012
- CEP63: enables, IDA (part of negative regulation of innate immune response; occurs in centrosome; has input DTX4; directly positively regulates ubiquitin protein ligase activity) PMID:35793002; IBA
- CAV1: enables, TAS PMID:19052258; IBA; IEA
- RB1: enables, EXP PMID:16360038
- SCIMP: enables, ISS; IBA; IEA
- SMARCD1: enables, IDA PMID:12917342
- RRAGC: enables, IDA (has input TFEB; has input MTOR; part of positive regulation of TORC1 signaling) PMID:32612235; IEA
- AKAP13: enables, IDA PMID:23090968
- COLQ: enables, IDA (part of protein localization to synapse; occurs in neuromuscular junction; has input HSPG2) PMID:14702351
- E2F1: enables, EXP PMID:16360038
- BBLN: enables, IMP PMID:33857431
- VCL: enables, EXP PMID:24878663
- LAMTOR3: contributes to, IDA PMID:22980980; IBA
- RACK1 (receptor for activated C kinase 1): enables, TAS PMID:20819076
- VPS39: contributes to, IDA (part of autophagosome-lysosome fusion; occurs in lysosomal membrane; has input STX17) PMID:37821429 | enables, IDA (part of HOPS complex; has input STX17) PMID:24554770
- TAB3: enables, IDA (part of non-canonical NF-kappaB signal transduction; occurs in endoplasmic reticulum; has input MAP3K7; directly positively regulates MAP kinase activity) PMID:15327770
- ECPAS: enables, IEA; IBA
- TICAM1: enables, IDA PMID:12471095; IDA (part of toll-like receptor signaling pathway) PMID:12471095; IDA (part of toll-like receptor 4 signaling pathway; directly positively regulates ubiquitin protein ligase activity) PMID:12471095; IDA (part of toll-like receptor 3 signaling pathway) PMID:12471095; 2 more
- CNOT1: enables, IDA PMID:22977175; IBA
- ECSIT: enables, IDA (part of toll-like receptor 4 signaling pathway; has input MAP3K7; has input TRAF6; directly positively regulates protein serine/threonine kinase activity) PMID:25371197; IDA (part of toll-like receptor 4 signaling pathway; occurs in cytoplasm; has input MAP3K7; has input TRAF6) PMID:25371197; IBA
- EEF1A1 (eukaryotic translation elongation factor 1 alpha 1): enables, IDA (part of translational elongation; occurs in ribosome; has input alpha-aminoacyl-tRNA; has input cytosolic large ribosomal subunit; has input cytosolic small ribosomal subunit) PMID:26651998; IDA (has input alpha-aminoacyl-tRNA; has input cytosolic small ribosomal subunit; has input cytosolic large ribosomal subunit; part of translational elongation; occurs in ribosome) PMID:36123449; IDA (part of translational elongation; occurs in ribosome; has input cytosolic large ribosomal subunit) PMID:36264623
- TREX2: enables, EXP PMID:15661738
- LDLR: enables, EXP PMID:22091758
- H2AZ2: enables, EXP PMID:24311584
- ITSN1: enables, IDA PMID:20946875
- DHX16: enables, IDA (part of antiviral innate immune response; occurs in cytoplasm; has input RIGI; directly positively regulates pattern recognition receptor activity) PMID:35263596
- COL4A2: enables, EXP PMID:30443360
- KLHL17: enables, ISS
- PRDX4 (peroxiredoxin 4): enables, EXP PMID:21916849
- RAB11FIP3: enables, IMP PMID:20026645; IMP PMID:25673879; IDA PMID:26258637
- DRAXIN: enables, EXP PMID:29503192; IBA
- AR: enables, IDA PMID:11896058
- TANK: enables, IDA (part of positive regulation of type I interferon production; occurs in cytoplasm; has input TBK1; directly positively regulates protein serine/threonine kinase activity) PMID:21931631
- DYNC1LI1: enables, EXP PMID:30615611
- IPPK: enables, IMP PMID:23203802
- IQGAP1 (IQ motif containing GTPase activating protein 1): enables, IDA PMID:26242911
- WWC1 (WW and C2 domain containing 1): enables, IDA PMID:24682284; IBA
- TYROBP: enables, IDA (occurs in cell surface; has input TREM1) PMID:10799849; IDA (part of negative regulation of type I interferon production; occurs in plasma membrane; has input PTPN11; has input SIGLEC1; directly positively regulates molecular adaptor activity) PMID:26358190
- TIRAP: enables, IDA PMID:11544529; IDA (part of toll-like receptor 4 signaling pathway; occurs in extrinsic component of cytoplasmic side of plasma membrane; has input MYD88; directly positively regulates molecular adaptor activity) PMID:16751103; IDA (part of toll-like receptor 4 signaling pathway; occurs in plasma membrane; has input MYD88) PMID:16751103
- NMI: enables, IDA PMID:9989503
- SASH1: enables, IDA PMID:23776175
- GCN1: enables, IDA (has input RNF14; part of rescue of stalled cytosolic ribosome) PMID:36638793
- ISCU: enables, IDA PMID:16527810
- BCL2: enables, EXP PMID:26858413; IEA
- TICAM2: enables, IDA (occurs in endosome; has input TICAM1) PMID:28630139; IDA (part of toll-like receptor 4 signaling pathway; occurs in endosome membrane; has input MYD88; directly positively regulates molecular adaptor activity) PMID:28630139
- HMGA1: enables, IDA PMID:11069991
- MECP2: enables, EXP PMID:20405910
- COL4A4: enables, EXP PMID:30443360
- FEM1A: enables, IDA (part of negative regulation of inflammatory response; occurs in macrophage; occurs in cytoplasm; directly positively regulates protein sequestering activity) PMID:16424369
- ALDOB: enables, IDA PMID:35122041
- TOLLIP: enables, IDA (part of interleukin-1-mediated signaling pathway; occurs in extrinsic component of plasma membrane; has input IRAK1; directly positively regulates kinase activity) PMID:10854325; IDA (has input SQSTM1) PMID:27368102
- PSMG1: enables, IDA PMID:16251969; IGI with PSMG2 PMID:17189198; IBA
- EGFLAM: enables, ISS (part of synapse assembly; occurs in synaptic cleft; occurs in photoreceptor ribbon synapse; occurs in outer plexiform layer of retina; has input DAG1); IEA
- PTPN11: enables, IDA (part of negative regulation of type I interferon production; occurs in cytoplasm; has input TYROBP; has input TRIM27; directly positively regulates ubiquitin protein ligase activity) PMID:26358190
- PPP1R15A: enables, IDA (has input EIF2S1; has input PPP1CA; directly positively regulates phosphatase activity) PMID:26095357
- BECN1: enables, IDA (part of cytoplasmic pattern recognition receptor signaling pathway; has input PIK3C3; directly positively regulates phosphatidylinositol kinase activity) PMID:34796041
- VIM: enables, EXP PMID:22869704
- DISC1: enables, IBA; IEA
- SP1: enables, EXP PMID:22855260
- FIS1: enables, EXP PMID:14623186; IBA
- MIDN: enables, IDA (has input IRF4; has input nuclear proteasome complex) PMID:37616343
- AKAP5: enables, ISS (part of synapse assembly; part of postsynaptic neurotransmitter receptor cycle; occurs in postsynaptic recycling endosome); IBA
- AKAP6: enables, ISS
- CAV2: enables, IBA; IEA
- OFD1: enables, IMP PMID:19800048
- REV1: enables, IDA PMID:23143872; IBA
- BAG6: enables, EXP PMID:25713138
- KIR3DL1 (killer cell immunoglobulin like receptor, three Ig domains and long cytoplasmic tail 1): enables, EXP PMID:30773397
- PSEN1: enables, IDA (has input MAPT; has input GSK3B) PMID:9689133
- SLC9A1 (solute carrier family 9 member A1): enables, TAS PMID:17565280
- NLRP3: enables, IDA (has input NEK7; directly positively regulates molecular function activator activity) PMID:1189953
- CAV3 (caveolin 3): enables, IPI with SCN5A PMID:17060380; IBA; IEA
- APBB1: enables, IDA (part of positive regulation of neuron projection development; directly positively regulates G protein activity) PMID:36250347; IBA
- VPS41: contributes to, IDA (part of autophagosome-lysosome fusion; occurs in lysosomal membrane; has input STX17) PMID:37821429
- MTMR3: enables, IDA (has input CEP55; has input PLK1) PMID:25659891; IEA
- SOD3 (superoxide dismutase 3): enables, EXP PMID:19289127
- LETMD1: enables, IEA; ISS (part of positive regulation of cold-induced thermogenesis; occurs in brown adipocyte; occurs in nucleus; has input SMARCA4) PMID:34910916
- BLOC1S6: enables, IBA; IEA
- NCBP1: enables, EXP PMID:11545740
- MLLT3: enables, EXP PMID:23260655
- FNTA: enables, EXP PMID:11687658
- LAMTOR2: contributes to, IDA PMID:22980980 | enables, IEA
- HTN3: enables, IMP PMID:26775844; IBA
- NPM1: enables, IDA (part of protein import into nucleus; part of macrophage differentiation; occurs in monocyte; occurs in nucleus; has input ARID3C) PMID:38231884
- TRAF3IP3: enables, IDA (part of positive regulation of type I interferon production; occurs in mitochondrion; has input TRAF3; directly positively regulates ubiquitin protein ligase activity) PMID:31390091; IDA (part of cytoplasmic pattern recognition receptor signaling pathway; occurs in mitochondrion; has input TRAF3) PMID:31390091; IBA
- TGFBR2: enables, EXP PMID:18243111
- MYD88 (MYD88 innate immune signal transduction adaptor): enables, IDA (part of toll-like receptor 4 signaling pathway; occurs in extrinsic component of cytoplasmic side of plasma membrane) PMID:16751103; IDA (part of toll-like receptor 4 signaling pathway; occurs in plasma membrane) PMID:16751103; IDA (directly positively regulates protein serine/threonine kinase activity) PMID:16751103; IDA (part of interleukin-1-mediated signaling pathway; occurs in extrinsic component of plasma membrane) PMID:9430229; 2 more
- ITGA2B: enables, EXP PMID:11412103
- NFATC2: enables, EXP PMID:29432148
- MBD2 (methyl-CpG binding domain protein 2): enables, EXP PMID:25753662
- TAB2: enables, IDA (occurs in cytoplasm; has input MAP3K7; has input TRAF6) PMID:10882101; IDA (part of inflammatory response; occurs in cytoplasm; has input MAP3K7; directly positively regulates MAP kinase kinase kinase activity) PMID:36681779
- PPP1R15B: enables, IDA (has input PPP1CA; directly positively regulates phosphatase activity) PMID:15705855
- TRIM14: enables, IDA (part of inflammatory response; occurs in cytoplasm) PMID:35145029
- AGER: enables, EXP PMID:22194616
- AXIN1: enables, IDA (has input GSK3B; has input CTNNB1) PMID:21087614; IDA PMID:9601641; IDA (part of positive regulation of protein catabolic process) PMID:9601641; IBA
- VHL: enables, EXP PMID:10205047; EXP PMID:12004076
- LTBP1: enables, EXP PMID:28669633
- PAXX: enables, IDA PMID:25670504; IBA
- LAMTOR5: contributes to, IDA PMID:22980980
- NKD2: enables, EXP PMID:17045239
- RRAGD: enables, IDA (has input TFEB; has input MTOR; part of positive regulation of TORC1 signaling) PMID:32612235; IEA
- NLRP4: enables, IDA (part of negative regulation of innate immune response; occurs in cytoplasm; has input USP38; has input TBK1) PMID:27692986; IDA (part of negative regulation of innate immune response; occurs in cytoplasm; has input TBK1; has input DTX4) PMID:27692986
- INSM1: enables, EXP PMID:23721412
- HSPG2: enables, ISS (part of negative regulation of synaptic transmission, cholinergic; part of protein localization to synapse; has input DAG1; directly positively regulates molecular adaptor activity)
- NUBP1: enables, IDA PMID:32429669
- PGLYRP1 (peptidoglycan recognition protein 1): enables, IDA (occurs in extracellular region; has input S100A4; directly positively regulates chemoattractant activity) PMID:26654597
- VPS33A (VPS33A core subunit of CORVET and HOPS complexes): contributes to, IDA (part of autophagosome-lysosome fusion; occurs in lysosomal membrane; has input STX17) PMID:37821429
- LAMTOR4: contributes to, IDA PMID:22980980
- PAQR4 (progestin and adipoQ receptor family member 4): enables, IDA (has input CERS2; has input CERS5) PMID:38961186; IEA
- VPS11 (VPS11 core subunit of CORVET and HOPS complexes): contributes to, IDA (part of autophagosome-lysosome fusion; occurs in lysosomal membrane; has input STX17) PMID:37821429
- SNTA1 (syntrophin alpha 1): enables, IC PMID:23263165
- VPS16: contributes to, IDA (part of autophagosome-lysosome fusion; occurs in lysosomal membrane; has input STX17) PMID:37821429
- TPX2 (TPX2 microtubule nucleation factor): enables, IDA (part of mitotic spindle assembly; occurs in spindle; has input KIF11; directly positively regulates microtubule motor activity) PMID:37728657
- MICAL3: enables, EXP PMID:27528609
- LYRM4: enables, IDA PMID:28634302
- IRAK2 (interleukin 1 receptor associated kinase 2): enables, IDA (part of canonical NF-kappaB signal transduction; occurs in cytoplasm; has input TRAF6; directly positively regulates ubiquitin protein ligase activity) PMID:17878161; IDA (part of toll-like receptor 4 signaling pathway; occurs in cytoplasm) PMID:17878161
- PSMD4 (proteasome 26S subunit ubiquitin receptor, non-ATPase 4): enables, EXP PMID:32157086
- OTUD4: enables, IDA (has input USP9X; has input USP7) PMID:25944111
- WWC2: enables, IDA PMID:24682284; IBA
- RBX1: enables, EXP PMID:11961546
- MAPKAP1: enables, IDA PMID:29567957
- VPS18: contributes to, IDA (part of autophagosome-lysosome fusion; occurs in lysosomal membrane; has input STX17) PMID:37821429
- DZIP1: enables, IMP PMID:27979967
- CDKN1B: enables, EXP PMID:8684460
- MPP7: enables, IDA PMID:17237226; IDA PMID:20702775
- TAB1: enables, IDA (part of non-canonical NF-kappaB signal transduction; has input MAP3K7; directly positively regulates MAP kinase activity) PMID:16260783

Genes annotated directly: enables, IBA (62):
ANAPC1, APBB2, APBB3, ARRDC2, ARRDC3, ARRDC5, AXIN2, CACYBP, CLEC18A, CLEC18B, CLEC18C, CRISP1, CRISP2, CRISP3, CRISPLD1, CRISPLD2, CYREN, DEUP1, DLGAP1, DLGAP2, DLGAP3, DLGAP4, DMD, DRP2, DTNA,
DTNB, DYTN, GLIPR1, GLIPR1L1, GLIPR1L2, GLIPR2, HTN1, IFI27L1, IFI27L2, IFI6, MLPH, MYRIP, PCM1, PI15, PI16, R3HDML, RB1CC1, SEM1, SEPTIN1, SEPTIN10, SEPTIN11, SEPTIN12, SEPTIN14, SEPTIN2, SEPTIN3,
SEPTIN4, SEPTIN5, SEPTIN6, SEPTIN7, SEPTIN8, SEPTIN9, SGTA, SGTB, STATH, STRA6, TXNIP, UTRN

Genes annotated directly: enables, IEA (15):
KISS1R, SAV1, DLG1, ZMYND10, HCN2, AFAP1, NHERF1, GPHN, TRADD, NHERF2, PPP1R3C, TELO2, SPPL2C, PCNT, AIMP2

Genes annotated directly: enables, ISS; IEA (4):
CHCHD3 CAPN3 CIDEB RBPMS

Complexes and other annotated entities (2):
- Ragulator complex: enables, NAS PMID:20381137
- SLX4-TERF2 complex: enables, IDA PMID:24012755

Identifier: GO:0060090
Synonyms: binding, bridging
Parent terms: is a molecular_function
Child terms with annotated genes: triplet codon-amino acid adaptor activity (79); protein-macromolecule adaptor activity (1064); DNA-DNA tethering activity (10); membrane-membrane adaptor activity (19)
